Organism: Homo sapiens
Source: Enrichr library BioPlex 2017
Set type: proteins that physically interact with the named protein or belong to its complex
Resource: http://bioplex.hms.harvard.edu/

Genes (23):
ZBTB48 KNOP1 RBM4 ZNF707 CNBP SNIP1 ZRSR2 PLEKHO1 MAK16 SURF2 RPL37A MECP2 RBM4B PUM3 MAGEB10 IGHMBP2 RPL28 NOP53 RPS7 RPL30 RBM34 ZNF512 FMR1NB

Gene list: RPL5
